purine ribonucleoside metabolic process
Homo sapiens, Harmonizome dataset GO Biological Process Annotations 2023

The chemical reactions and pathways involving any ribonucleoside, a nucleoside in which purine base is linked to a ribose (beta-D-ribofuranose) molecule. (Gene Ontology, GO_0046128)

Link: http://amigo.geneontology.org/amigo/term/GO_0046128
Set type: biological process
Association: gene-biological process associations from curated gene annotations
Measurement: association by literature curation

Genes (7):
- ACP3 (acid phosphatase 3)
- ADA (adenosine deaminase)
- ENPP4 (ectonucleotide pyrophosphatase/phosphodiesterase 4)
- GNMT (glycine N-methyltransferase)
- NT5C1A (5'-nucleotidase, cytosolic IA)
- NT5C1B (5'-nucleotidase, cytosolic IB)
- NT5C2 (5'-nucleotidase, cytosolic II)
